Organism: Homo sapiens
Source: DSigDB
Evidence: PubChem bioassay activity

Targets (5):
- EIF4H (eukaryotic translation initiation factor 4H)
- GAPDH (glyceraldehyde-3-phosphate dehydrogenase)
- MRGPRX1 (MAS related GPR family member X1)
- PABPC1 (poly(A) binding protein cytoplasmic 1)
- VDR (vitamin D receptor): Potency 50.1187 uM

Compound: OXCARBAZEPINE
